Disease: primary ovarian insufficiency 12
Species: Rattus norvegicus
Database: Rat Genome Database disease ontology annotations
Description: A primary ovarian insufficiency that has material basis in homozygous mutation in the SYCE1 gene on chromosome 10q26.
Identifier: DOID:0080869
Synonyms: POF12; premature ovarian failure 12
Parent terms: is a autosomal recessive disease; is a primary ovarian insufficiency
Evidence codes: ISO sequence orthology; ISS sequence or structural similarity

Genes annotated directly (1):
- Syce1 (synaptonemal complex central element protein 1): ISO from OMIM; ISO from ClinVar PMID:25741868; ISS from MouseDO
